Organism: Arabidopsis thaliana
Source: AGRIS AtRegNet (part 3 of 4)

DAP-seq targets, PMID 27203113, continued:
AT4G12520, AT4G12530, AT4G12540, AT4G12640, AT4G12650, AT4G12690, AT4G12700, AT4G12731, AT4G12820, AT4G12870, AT4G12915, AT4G12950, AT4G13100, AT4G13120, AT4G13150, AT4G13200, AT4G13215, AT4G13220, AT4G13245, AT4G13265, AT4G13266, AT4G13270, AT4G13330, AT4G13360, AT4G13370,
AT4G13442, AT4G13445, AT4G13455, AT4G13470, AT4G13495, AT4G13500, AT4G13505, AT4G13540, AT4G13575, AT4G13590, AT4G13600, AT4G13620, AT4G13650, AT4G13680, AT4G13710, AT4G13760, AT4G13790, AT4G13860, AT4G13960, AT4G14000, AT4G14060, AT4G14100, AT4G14103, AT4G14149, AT4G14160,
AT4G14165, AT4G14190, AT4G14200, AT4G14240, AT4G14250, AT4G14315, AT4G14342, AT4G14360, AT4G14368, AT4G14370, AT4G14380, AT4G14610, AT4G14615, AT4G14620, AT4G14622, AT4G14650, AT4G14695, AT4G14819, AT4G14900, AT4G14920, AT4G14980, AT4G15020, AT4G15040, AT4G15050, AT4G15061,
AT4G15080, AT4G15120, AT4G15240, AT4G15390, AT4G15420, AT4G15450, AT4G15460, AT4G15470, AT4G15520, AT4G15545, AT4G15620, AT4G15630, AT4G15680, AT4G15700, AT4G15710, AT4G15755, AT4G15810, AT4G15840, AT4G15960, AT4G15980, AT4G15990, AT4G16045, AT4G16060, AT4G16141, AT4G16146,
AT4G16150, AT4G16162, AT4G16165, AT4G16195, AT4G16200, AT4G16220, AT4G16230, AT4G16267, AT4G16430, AT4G16444, AT4G16447, AT4G16460, AT4G16530, AT4G16550, AT4G16560, AT4G16563, AT4G16630, AT4G16640, AT4G16660, AT4G16670, AT4G16680, AT4G16695, AT4G16745, AT4G16748, AT4G16765,
AT4G16770, AT4G16790, AT4G16835, AT4G16900, AT4G17080, AT4G17085, AT4G17100, AT4G17240, AT4G17250, AT4G17280, AT4G17350, AT4G17390, AT4G17410, AT4G17420, AT4G17430, AT4G17483, AT4G17520, AT4G17587, AT4G17620, AT4G17670, AT4G17680, AT4G17790, AT4G17800, AT4G17900, AT4G17910,
AT4G17915, AT4G18070, AT4G18220, AT4G18250, AT4G18260, AT4G18282, AT4G18380, AT4G18422, AT4G18425, AT4G18501, AT4G18540, AT4G18570, AT4G18596, AT4G18630, AT4G18650, AT4G18670, AT4G18692, AT4G18815, AT4G18820, AT4G18823, AT4G18850, AT4G18860, AT4G18900, AT4G18905, AT4G18920,
AT4G18930, AT4G18940, AT4G18970, AT4G19010, AT4G19045, AT4G19050, AT4G19110, AT4G19112, AT4G19140, AT4G19150, AT4G19160, AT4G19220, AT4G19370, AT4G19390, AT4G19420, AT4G19430, AT4G19440, AT4G19510, AT4G19530, AT4G19580, AT4G19645, AT4G19750, AT4G19780, AT4G19800, AT4G19829,
AT4G19902, AT4G19920, AT4G19925, AT4G19940, AT4G19970, AT4G19980, AT4G19985, AT4G20000, AT4G20030, AT4G20040, AT4G20095, AT4G20190, AT4G20200, AT4G20210, AT4G20300, AT4G20310, AT4G20320, AT4G20325, AT4G20350, AT4G20470, AT4G20730, AT4G20760, AT4G20790, AT4G20800, AT4G20820,
AT4G21060, AT4G21105, AT4G21170, AT4G21192, AT4G21323, AT4G21360, AT4G21500, AT4G21520, AT4G21620, AT4G21630, AT4G21640, AT4G21650, AT4G21880, AT4G21902, AT4G21910, AT4G21930, AT4G21950, AT4G22000, AT4G22020, AT4G22030, AT4G22050, AT4G22110, AT4G22120, AT4G22190, AT4G22233,
AT4G22290, AT4G22320, AT4G22360, AT4G22400, AT4G22485, AT4G22490, AT4G22520, AT4G22530, AT4G22545, AT4G22560, AT4G22620, AT4G22720, AT4G22754, AT4G22760, AT4G22790, AT4G22800, AT4G22810, AT4G22960, AT4G23000, AT4G23040, AT4G23080, AT4G23090, AT4G23110, AT4G23120, AT4G23205,
AT4G23364, AT4G23490, AT4G23520, AT4G23670, AT4G23680, AT4G23740, AT4G23770, AT4G23840, AT4G23870, AT4G23882, AT4G23885, AT4G23910, AT4G23915, AT4G23930, AT4G23950, AT4G23970, AT4G24025, AT4G24050, AT4G24060, AT4G24070, AT4G24130, AT4G24140, AT4G24160, AT4G24170, AT4G24370,
AT4G24410, AT4G24480, AT4G24780, AT4G24810, AT4G24820, AT4G24910, AT4G24975, AT4G25030, AT4G25070, AT4G25090, AT4G25210, AT4G25225, AT4G25310, AT4G25320, AT4G25370, AT4G25433, AT4G25435, AT4G25610, AT4G25620, AT4G25690, AT4G25707, AT4G25845, AT4G25885, AT4G25920, AT4G25930,
AT4G25980, AT4G26040, AT4G26130, AT4G26170, AT4G26190, AT4G26210, AT4G26240, AT4G26290, AT4G26410, AT4G26480, AT4G26540, AT4G26630, AT4G26650, AT4G26670, AT4G26680, AT4G26730, AT4G26790, AT4G26810, AT4G26940, AT4G26950, AT4G26980, AT4G26990, AT4G27052, AT4G27100, AT4G27130,
AT4G27290, AT4G27300, AT4G27340, AT4G27380, AT4G27415, AT4G27570, AT4G27597, AT4G27640, AT4G27652, AT4G27700, AT4G27740, AT4G27790, AT4G27852, AT4G27870, AT4G27885, AT4G27930, AT4G28000, AT4G28030, AT4G28070, AT4G28140, AT4G28290, AT4G28330, AT4G28340, AT4G28405, AT4G28450,
AT4G28780, AT4G28830, AT4G28890, AT4G29020, AT4G29033, AT4G29240, AT4G29270, AT4G29360, AT4G29370, AT4G29450, AT4G29548, AT4G29550, AT4G29580, AT4G29690, AT4G29700, AT4G29710, AT4G29735, AT4G29770, AT4G29780, AT4G29890, AT4G29905, AT4G29920, AT4G29930, AT4G29970, AT4G29980,
AT4G29990, AT4G30020, AT4G30030, AT4G30040, AT4G30170, AT4G30250, AT4G30350, AT4G30380, AT4G30400, AT4G30450, AT4G30470, AT4G30540, AT4G30620, AT4G30630, AT4G30650, AT4G30690, AT4G30760, AT4G30780, AT4G30900, AT4G30940, AT4G30975, AT4G31100, AT4G31190, AT4G31210, AT4G31270,
AT4G31320, AT4G31340, AT4G31410, AT4G31430, AT4G31440, AT4G31620, AT4G31660, AT4G31805, AT4G31830, AT4G31930, AT4G31960, AT4G32030, AT4G32060, AT4G32100, AT4G32110, AT4G32120, AT4G32230, AT4G32272, AT4G32285, AT4G32295, AT4G32330, AT4G32342, AT4G32390, AT4G32460, AT4G32470,
AT4G32475, AT4G32480, AT4G32510, AT4G32620, AT4G32640, AT4G32670, AT4G32700, AT4G32750, AT4G32760, AT4G32765, AT4G32780, AT4G32800, AT4G32860, AT4G32870, AT4G32900, AT4G32910, AT4G32950, AT4G32960, AT4G32970, AT4G33040, AT4G33060, AT4G33080, AT4G33145, AT4G33170, AT4G33180,
AT4G33380, AT4G33565, AT4G33660, AT4G33690, AT4G33700, AT4G33770, AT4G33800, AT4G33830, AT4G33865, AT4G33890, AT4G33905, AT4G33910, AT4G33940, AT4G33970, AT4G33980, AT4G34140, AT4G34180, AT4G34215, AT4G34220, AT4G34265, AT4G34380, AT4G34412, AT4G34420, AT4G34450, AT4G34480,
AT4G34540, AT4G34550, AT4G34560, AT4G34588, AT4G34600, AT4G34670, AT4G34690, AT4G34750, AT4G34760, AT4G34770, AT4G34790, AT4G34800, AT4G34880, AT4G34920, AT4G34975, AT4G35025, AT4G35030, AT4G35070, AT4G35080, AT4G35240, AT4G35270, AT4G35295, AT4G35380, AT4G35655, AT4G35730,
AT4G35750, AT4G35810, AT4G35820, AT4G35980, AT4G36000, AT4G36010, AT4G36032, AT4G36080, AT4G36150, AT4G36170, AT4G36180, AT4G36195, AT4G36210, AT4G36370, AT4G36500, AT4G36515, AT4G36550, AT4G36560, AT4G36610, AT4G36640, AT4G36680, AT4G36700, AT4G36750, AT4G36770, AT4G36820,
AT4G36925, AT4G36945, AT4G36988, AT4G37080, AT4G37110, AT4G37235, AT4G37240, AT4G37290, AT4G37295, AT4G37380, AT4G37420, AT4G37440, AT4G37445, AT4G37483, AT4G37553, AT4G37570, AT4G37608, AT4G37620, AT4G37710, AT4G37830, AT4G37850, AT4G37860, AT4G38020, AT4G38030, AT4G38050,
AT4G38100, AT4G38120, AT4G38200, AT4G38250, AT4G38300, AT4G38340, AT4G38370, AT4G38380, AT4G38495, AT4G38520, AT4G38560, AT4G38781, AT4G38860, AT4G38870, AT4G39050, AT4G39060, AT4G39110, AT4G39130, AT4G39235, AT4G39270, AT4G39280, AT4G39345, AT4G39380, AT4G39420, AT4G39470,
AT4G39530, AT4G39600, AT4G39690, AT4G39756, AT4G39780, AT4G39810, AT4G39830, AT4G39860, AT4G39970, AT4G39985, AT4G40011, AT4G40040, AT4G40050, AT59, AT5G01015, AT5G01020, AT5G01075, AT5G01090, AT5G01110, AT5G01170, AT5G01175, AT5G01225, AT5G01260, AT5G01320, AT5G01335,
AT5G01440, AT5G01595, AT5G01610, AT5G01670, AT5G01715, AT5G01720, AT5G01732, AT5G01760, AT5G01849, AT5G01881, AT5G01890, AT5G02080, AT5G02180, AT5G02230, AT5G02240, AT5G02420, AT5G02460, AT5G02540, AT5G02550, AT5G02590, AT5G02760, AT5G02830, AT5G02850, AT5G02890, AT5G02990,
AT5G03000, AT5G03010, AT5G03030, AT5G03110, AT5G03120, AT5G03130, AT5G03140, AT5G03250, AT5G03320, AT5G03330, AT5G03370, AT5G03377, AT5G03380, AT5G03406, AT5G03435, AT5G03460, AT5G03610, AT5G03640, AT5G03660, AT5G03668, AT5G03700, AT5G03705, AT5G03750, AT5G03870, AT5G03905,
AT5G03920, AT5G03970, AT5G03990, AT5G04047, AT5G04050, AT5G04090, AT5G04120, AT5G04160, AT5G04235, AT5G04250, AT5G04310, AT5G04320, AT5G04347, AT5G04420, AT5G04500, AT5G04550, AT5G04670, AT5G04680, AT5G04730, AT5G04750, AT5G04810, AT5G04830, AT5G04860, AT5G04885, AT5G05020,
AT5G05050, AT5G05060, AT5G05070, AT5G05090, AT5G05140, AT5G05190, AT5G05240, AT5G05280, AT5G05282, AT5G05365, AT5G05570, AT5G05600, AT5G05640, AT5G05657, AT5G05720, AT5G05790, AT5G05795, AT5G05820, AT5G05830, AT5G05960, AT5G06030, AT5G06043, AT5G06050, AT5G06120, AT5G06130,
AT5G06190, AT5G06220, AT5G06265, AT5G06270, AT5G06278, AT5G06350, AT5G06370, AT5G06400, AT5G06490, AT5G06670, AT5G06700, AT5G06730, AT5G06750, AT5G06890, AT5G06940, AT5G06980, AT5G07020, AT5G07160, AT5G07230, AT5G07310, AT5G07322, AT5G07400, AT5G07410, AT5G07420, AT5G07475,
AT5G07571, AT5G07580, AT5G07590, AT5G07670, AT5G07675, AT5G07710, AT5G07790, AT5G07810, AT5G07970, AT5G07980, AT5G08010, AT5G08060, AT5G08139, AT5G08200, AT5G08250, AT5G08300, AT5G08320, AT5G08390, AT5G08400, AT5G08440, AT5G08450, AT5G08480, AT5G08500, AT5G08540, AT5G08630,
AT5G08660, AT5G08680, AT5G08750, AT5G09290, AT5G09310, AT5G09430, AT5G09500, AT5G09580, AT5G09630, AT5G09700, AT5G09710, AT5G09755, AT5G09770, AT5G09800, AT5G09830, AT5G09840, AT5G09880, AT5G09910, AT5G09960, AT5G10040, AT5G10060, AT5G10110, AT5G10130, AT5G10160, AT5G10190,
AT5G10200, AT5G10235, AT5G10278, AT5G10310, AT5G10410, AT5G10460, AT5G10525, AT5G10580, AT5G10620, AT5G10660, AT5G10745, AT5G10770, AT5G10780, AT5G10830, AT5G10850, AT5G10920, AT5G10950, AT5G10960, AT5G10970, AT5G10980, AT5G11027, AT5G11090, AT5G11225, AT5G11240, AT5G11250,
AT5G11325, AT5G11360, AT5G11400, AT5G11460, AT5G11560, AT5G11570, AT5G11600, AT5G11640, AT5G11650, AT5G11660, AT5G11700, AT5G11820, AT5G11840, AT5G12010, AT5G12040, AT5G12060, AT5G12070, AT5G12110, AT5G12120, AT5G12240, AT5G12340, AT5G12360, AT5G12440, AT5G12450, AT5G12460,
AT5G12850, AT5G12890, AT5G12900, AT5G12940, AT5G13030, AT5G13070, AT5G13090, AT5G13140, AT5G13181, AT5G13240, AT5G13250, AT5G13485, AT5G13548, AT5G13590, AT5G13660, AT5G13760, AT5G13920, AT5G13980, AT5G14050, AT5G14150, AT5G14240, AT5G14260, AT5G14280, AT5G14360, AT5G14410,
AT5G14440, AT5G14470, AT5G14480, AT5G14495, AT5G14510, AT5G14520, AT5G14580, AT5G14680, AT5G14700, AT5G14710, AT5G14720, AT5G14770, AT5G14830, AT5G14860, AT5G14940, AT5G14970, AT5G15040, AT5G15080, AT5G15120, AT5G15140, AT5G15200, AT5G15240, AT5G15280, AT5G15300, AT5G15390,
AT5G15430, AT5G15520, AT5G15725, AT5G15740, AT5G15790, AT5G15820, AT5G15845, AT5G16010, AT5G16040, AT5G16070, AT5G16090, AT5G16160, AT5G16200, AT5G16240, AT5G16280, AT5G16300, AT5G16550, AT5G16567, AT5G16590, AT5G16660, AT5G16720, AT5G16730, AT5G16740, AT5G16860, AT5G16880,
AT5G16900, AT5G16920, AT5G17000, AT5G17010, AT5G17090, AT5G17190, AT5G17380, AT5G17510, AT5G17570, AT5G17580, AT5G17600, AT5G17610, AT5G17680, AT5G17725, AT5G17795, AT5G17900, AT5G18090, AT5G18140, AT5G18220, AT5G18230, AT5G18245, AT5G18310, AT5G18370, AT5G18390, AT5G18407,
AT5G18420, AT5G18430, AT5G18450, AT5G18475, AT5G18550, AT5G18590, AT5G18600, AT5G18610, AT5G18720, AT5G18730, AT5G18770, AT5G18840, AT5G18920, AT5G18940, AT5G18990, AT5G19060, AT5G19090, AT5G19095, AT5G19120, AT5G19130, AT5G19165, AT5G19210, AT5G19250, AT5G19390, AT5G19440,
AT5G19473, AT5G19480, AT5G19485, AT5G19500, AT5G19570, AT5G19590, AT5G19630, AT5G19700, AT5G19729, AT5G19740, AT5G19750, AT5G19810, AT5G19880, AT5G19890, AT5G19970, AT5G20060, AT5G20120, AT5G20170, AT5G20200, AT5G20260, AT5G20290, AT5G20580, AT5G20660, AT5G20670, AT5G20700,
AT5G20820, AT5G20970, AT5G21030, AT5G21105, AT5G21280, AT5G21378, AT5G21940, AT5G21970, AT5G22040, AT5G22080, AT5G22090, AT5G22150, AT5G22200, AT5G22390, AT5G22440, AT5G22480, AT5G22550, AT5G22555, AT5G22600, AT5G22610, AT5G22620, AT5G22660, AT5G22670, AT5G22700, AT5G22730,
AT5G22760, AT5G22820, AT5G22840, AT5G22870, AT5G22920, AT5G23155, AT5G23170, AT5G23212, AT5G23240, AT5G23510, AT5G23535, AT5G23550, AT5G23665, AT5G23680, AT5G23750, AT5G23830, AT5G23840, AT5G23850, AT5G23870, AT5G23890, AT5G23920, AT5G23970, AT5G24060, AT5G24070, AT5G24080,
AT5G24170, AT5G24230, AT5G24260, AT5G24313, AT5G24320, AT5G24340, AT5G24350, AT5G24430, AT5G24460, AT5G24490, AT5G24580, AT5G24610, AT5G24690, AT5G24710, AT5G24735, AT5G24740, AT5G24760, AT5G24790, AT5G24820, AT5G24870, AT5G24880, AT5G24890, AT5G24940, AT5G24970, AT5G25050,
AT5G25080, AT5G25100, AT5G25170, AT5G25210, AT5G25270, AT5G25280, AT5G25290, AT5G25422, AT5G25425, AT5G25430, AT5G25451, AT5G25470, AT5G25550, AT5G25560, AT5G25585, AT5G25625, AT5G25630, AT5G25920, AT5G25960, AT5G25970, AT5G25990, AT5G26010, AT5G26020, AT5G26090, AT5G26160,
AT5G26190, AT5G26220, AT5G26250, AT5G26262, AT5G26286, AT5G26290, AT5G26300, AT5G26345, AT5G26360, AT5G26582, AT5G26600, AT5G26620, AT5G26622, AT5G26670, AT5G26690, AT5G26700, AT5G26710, AT5G26731, AT5G26760, AT5G26800, AT5G26830, AT5G26990, AT5G27140, AT5G27160, AT5G27230,
AT5G27238, AT5G27280, AT5G27330, AT5G27370, AT5G27603, AT5G27760, AT5G27770, AT5G27771, AT5G27800, AT5G27810, AT5G27820, AT5G27845, AT5G27850, AT5G27870, AT5G27882, AT5G27889, AT5G27920, AT5G27930, AT5G27950, AT5G27967, AT5G27970, AT5G27980, AT5G27990, AT5G28010, AT5G28053,
AT5G28060, AT5G28150, AT5G28160, AT5G28180, AT5G28200, AT5G28237, AT5G28240, AT5G28250, AT5G28260, AT5G28420, AT5G28463, AT5G28464, AT5G28469, AT5G28470, AT5G28500, AT5G28515, AT5G28524, AT5G28525, AT5G28535, AT5G28600, AT5G28615, AT5G28642, AT5G28667, AT5G28672, AT5G28776,
AT5G28780, AT5G28820, AT5G28821, AT5G28824, AT5G28830, AT5G28845, AT5G28850, AT5G28880, AT5G28890, AT5G28916, AT5G28926, AT5G28928, AT5G28930, AT5G28935, AT5G28937, AT5G28960, AT5G28996, AT5G29022, AT5G29635, AT5G30495, AT5G31804, AT5G32450, AT5G32470, AT5G32610, AT5G32613,
AT5G32628, AT5G32825, AT5G32875, AT5G32975, AT5G33075, AT5G33260, AT5G33280, AT5G33285, AT5G33370, AT5G33382, AT5G33400, AT5G33405, AT5G33420, AT5G33806, AT5G34828, AT5G34838, AT5G34839, AT5G34852, AT5G35023, AT5G35066, AT5G35073, AT5G35100, AT5G35111, AT5G35120, AT5G35160,
AT5G35280, AT5G35290, AT5G35310, AT5G35320, AT5G35341, AT5G35344, AT5G35356, AT5G35375, AT5G35416, AT5G35420, AT5G35460, AT5G35530, AT5G35570, AT5G35575, AT5G35601, AT5G35602, AT5G35660, AT5G35698, AT5G35732, AT5G35735, AT5G35740, AT5G35780, AT5G35800, AT5G35860, AT5G35880,
AT5G35890, AT5G35910, AT5G35930, AT5G35945, AT5G36190, AT5G36210, AT5G36226, AT5G36293, AT5G36930, AT5G37040, AT5G37150, AT5G37160, AT5G37170, AT5G37200, AT5G37240, AT5G37250, AT5G37310, AT5G37320, AT5G37470, AT5G37476, AT5G37520, AT5G37530, AT5G37620, AT5G37690, AT5G37710,
AT5G37730, AT5G37740, AT5G37790, AT5G37795, AT5G37840, AT5G37870, AT5G37880, AT5G37930, AT5G37940, AT5G37990, AT5G38005, AT5G38040, AT5G38050, AT5G38160, AT5G38197, AT5G38200, AT5G38210, AT5G38220, AT5G38240, AT5G38275, AT5G38285, AT5G38310, AT5G38340, AT5G38350, AT5G38380,
AT5G38490, AT5G38500, AT5G38580, AT5G38600, AT5G38610, AT5G38680, AT5G38700, AT5G38710, AT5G38720, AT5G38730, AT5G38750, AT5G38790, AT5G38810, AT5G38895, AT5G38940, AT5G38960, AT5G38975, AT5G39000, AT5G39010, AT5G39200, AT5G39205, AT5G39220, AT5G39230, AT5G39350, AT5G39380,
AT5G39520, AT5G39580, AT5G39600, AT5G39785, AT5G39790, AT5G39850, AT5G39880, AT5G39960, AT5G39995, AT5G40000, AT5G40020, AT5G40060, AT5G40070, AT5G40110, AT5G40150, AT5G40275, AT5G40340, AT5G40348, AT5G40400, AT5G40450, AT5G40470, AT5G40490, AT5G40520, AT5G40540, AT5G40595,
AT5G40600, AT5G40605, AT5G40630, AT5G40790, AT5G40800, AT5G40810, AT5G40900, AT5G40910, AT5G41030, AT5G41071, AT5G41100, AT5G41110, AT5G41120, AT5G41130, AT5G41140, AT5G41265, AT5G41300, AT5G41400, AT5G41420, AT5G41460, AT5G41470, AT5G41490, AT5G41530, AT5G41540, AT5G41580,
AT5G41590, AT5G41630, AT5G41660, AT5G41685, AT5G41690, AT5G41720, AT5G41740, AT5G41780, AT5G41800, AT5G41810, AT5G41830, AT5G41890, AT5G41950, AT5G41992, AT5G42000, AT5G42010, AT5G42092, AT5G42120, AT5G42203, AT5G42210, AT5G42220, AT5G42223, AT5G42232, AT5G42310, AT5G42320,
AT5G42330, AT5G42360, AT5G42405, AT5G42430, AT5G42567, AT5G42591, AT5G42700, AT5G42720, AT5G42765, AT5G42825, AT5G42860, AT5G42940, AT5G43035, AT5G43065, AT5G43066, AT5G43100, AT5G43105, AT5G43150, AT5G43185, AT5G43200, AT5G43210, AT5G43211, AT5G43310, AT5G43403, AT5G43440,
AT5G43450, AT5G43530, AT5G43535, AT5G43660, AT5G43690, AT5G43695, AT5G43745, AT5G43822, AT5G43930, AT5G43950, AT5G43960, AT5G44050, AT5G44060, AT5G44090, AT5G44170, AT5G44220, AT5G44255, AT5G44290, AT5G44306, AT5G44350, AT5G44360, AT5G44375, AT5G44380, AT5G44390, AT5G44400,
AT5G44418, AT5G44470, AT5G44500, AT5G44555, AT5G44565, AT5G44568, AT5G44570, AT5G44574, AT5G44630, AT5G44680, AT5G44690, AT5G44730, AT5G44760, AT5G44970, AT5G44973, AT5G44990, AT5G45060, AT5G45095, AT5G45116, AT5G45120, AT5G45190, AT5G45200, AT5G45210, AT5G45220, AT5G45230,
AT5G45290, AT5G45310, AT5G45350, AT5G45360, AT5G45428, AT5G45480, AT5G45520, AT5G45620, AT5G45650, AT5G45670, AT5G45720, AT5G45740, AT5G45780, AT5G45790, AT5G45850, AT5G45950, AT5G45960, AT5G46040, AT5G46080, AT5G46150, AT5G46160, AT5G46170, AT5G46220, AT5G46270, AT5G46310,
AT5G46417, AT5G46510, AT5G46580, AT5G46600, AT5G46630, AT5G46780, AT5G46810, AT5G46877, AT5G46890, AT5G46900, AT5G46910, AT5G46930, AT5G47020, AT5G47050, AT5G47060, AT5G47150, AT5G47160, AT5G47210, AT5G47310, AT5G47400, AT5G47430, AT5G47510, AT5G47610, AT5G47690, AT5G47710,
AT5G47818, AT5G47940, AT5G47980, AT5G48110, AT5G48220, AT5G48270, AT5G48290, AT5G48335, AT5G48385, AT5G48420, AT5G48490, AT5G48500, AT5G48530, AT5G48540, AT5G48550, AT5G48560, AT5G48680, AT5G48710, AT5G48790, AT5G48960, AT5G49050, AT5G49060, AT5G49120, AT5G49130, AT5G49138,
AT5G49170, AT5G49210, AT5G49320, AT5G49334, AT5G49350, AT5G49420, AT5G49430, AT5G49435, AT5G49440, AT5G49470, AT5G49525, AT5G49555, AT5G49680, AT5G49690, AT5G49790, AT5G49800, AT5G49860, AT5G49870, AT5G49950, AT5G49960, AT5G50000, AT5G50010, AT5G50011, AT5G50012, AT5G50030,
AT5G50111, AT5G50115, AT5G50120, AT5G50150, AT5G50170, AT5G50180, AT5G50330, AT5G50340, AT5G50350, AT5G50360, AT5G50423, AT5G50460, AT5G50740, AT5G50780, AT5G50801, AT5G50830, AT5G50840, AT5G50860, AT5G50900, AT5G50910, AT5G50915, AT5G50930, AT5G50940, AT5G51055, AT5G51180,
AT5G51220, AT5G51280, AT5G51380, AT5G51390, AT5G51400, AT5G51410, AT5G51470, AT5G51490, AT5G51510, AT5G51520, AT5G51570, AT5G51740, AT5G51770, AT5G51800, AT5G51812, AT5G51840, AT5G51845, AT5G51910, AT5G51920, AT5G51950, AT5G52055, AT5G52130, AT5G52150, AT5G52160, AT5G52180,
AT5G52220, AT5G52280, AT5G52330, AT5G52380, AT5G52390, AT5G52500, AT5G52550, AT5G52552, AT5G52660, AT5G52760, AT5G52770, AT5G52790, AT5G52810, AT5G52840, AT5G52850, AT5G52880, AT5G52882, AT5G52890, AT5G52901, AT5G53070, AT5G53220, AT5G53230, AT5G53240, AT5G53320, AT5G53330,
AT5G53380, AT5G53410, AT5G53420, AT5G53480, AT5G53486, AT5G53500, AT5G53540, AT5G53570, AT5G53588, AT5G53590, AT5G53600, AT5G53635, AT5G53700, AT5G53710, AT5G53720, AT5G53750, AT5G53770, AT5G53810, AT5G53900, AT5G53910, AT5G53920, AT5G53930, AT5G54000, AT5G54030, AT5G54045,
AT5G54067, AT5G54148, AT5G54200, AT5G54240, AT5G54300, AT5G54400, AT5G54420, AT5G54450, AT5G54520, AT5G54531, AT5G54560, AT5G54585, AT5G54630, AT5G54700, AT5G54790, AT5G54830, AT5G54865, AT5G54880, AT5G54990, AT5G55010, AT5G55040, AT5G55132, AT5G55220, AT5G55290, AT5G55320,
AT5G55450, AT5G55510, AT5G55550, AT5G55560, AT5G55600, AT5G55620, AT5G55720, AT5G55855, AT5G55896, AT5G55950, AT5G56075, AT5G56120, AT5G56240, AT5G56260, AT5G56325, AT5G56365, AT5G56369, AT5G56370, AT5G56380, AT5G56410, AT5G56452, AT5G56460, AT5G56530, AT5G56560, AT5G56610,
AT5G56730, AT5G56747, AT5G56770, AT5G56820, AT5G56830, AT5G56840, AT5G56865, AT5G56880, AT5G56890, AT5G56960, AT5G56980, AT5G56990, AT5G57010, AT5G57120, AT5G57130, AT5G57181, AT5G57210, AT5G57250, AT5G57290, AT5G57330, AT5G57340, AT5G57370, AT5G57391, AT5G57410, AT5G57480,
AT5G57567, AT5G57580, AT5G57610, AT5G57640, AT5G57650, AT5G57670, AT5G57720, AT5G57760, AT5G57770, AT5G57790, AT5G57820, AT5G57830, AT5G57840, AT5G58000, AT5G58120, AT5G58150, AT5G58200, AT5G58375, AT5G58390, AT5G58400, AT5G58450, AT5G58495, AT5G58530, AT5G58540, AT5G58610,
AT5G58620, AT5G58800, AT5G58810, AT5G58930, AT5G58990, AT5G59020, AT5G59050, AT5G59105, AT5G59110, AT5G59130, AT5G59230, AT5G59260, AT5G59350, AT5G59360, AT5G59450, AT5G59500, AT5G59530, AT5G59680, AT5G59770, AT5G59790, AT5G59900, AT5G59990, AT5G60022, AT5G60070, AT5G60090,
AT5G60140, AT5G60150, AT5G60160, AT5G60270, AT5G60310, AT5G60320, AT5G60370, AT5G60580, AT5G60650, AT5G60700, AT5G60710, AT5G60760, AT5G60840, AT5G60930, AT5G60940, AT5G60966, AT5G60978, AT5G60990, AT5G61190, AT5G61260, AT5G61280, AT5G61300, AT5G61330, AT5G61340, AT5G61345,
AT5G61350, AT5G61360, AT5G61570, AT5G61590, AT5G61610, AT5G61620, AT5G61660, AT5G61670, AT5G61680, AT5G61820, AT5G61865, AT5G61890, AT5G61950, AT5G61970, AT5G62065, AT5G62080, AT5G62130, AT5G62200, AT5G62210, AT5G62350, AT5G62360, AT5G62420, AT5G62570, AT5G62576, AT5G62580,
AT5G62650, AT5G62730, AT5G62770, AT5G62865, AT5G62910, AT5G62950, AT5G62998, AT5G63087, AT5G63100, AT5G63270, AT5G63340, AT5G63350, AT5G63620, AT5G63630, AT5G63700, AT5G63710, AT5G63740, AT5G63820, AT5G63952, AT5G63960, AT5G64030, AT5G64110, AT5G64120, AT5G64130, AT5G64250,
AT5G64270, AT5G64395, AT5G64490, AT5G64572, AT5G64650, AT5G64816, AT5G64830, AT5G64850, AT5G64910, AT5G65000, AT5G65030, AT5G65040, AT5G65130, AT5G65170, AT5G65207, AT5G65290, AT5G65305, AT5G65380, AT5G65400, AT5G65470, AT5G65533, AT5G65540, AT5G65550, AT5G65570, AT5G65600,
AT5G65650, AT5G65660, AT5G65676, AT5G65687, AT5G65740, AT5G65850, AT5G65900, AT5G65960, AT5G66050, AT5G66052, AT5G66250, AT5G66260, AT5G66310, AT5G66370, AT5G66470, AT5G66500, AT5G66540, AT5G66550, AT5G66580, AT5G66600, AT5G66650, AT5G66670, AT5G66710, AT5G66720, AT5G66770,
AT5G66780, AT5G66816, AT5G66820, AT5G66890, AT5G66940, AT5G67200, AT5G67245, AT5G67290, AT5G67340, AT5G67350, AT5G67385, AT5G67411, AT5G67490, AT5G67610, AT5G67620, AT5G67640, AT5MAT, ATA1, ATATH8, ATAUX2-11, ATBET12, ATBETAFRUCT4, ATCAD4, AtCDC48B, ATCHX13,
ATCHX5, ATCSLA15, ATCSLB05, ATCSLC08, ATDAD1, ATE1, ATE2F2, ATERDJ2A, ATERDJ3A, ATERDJ3B, ATG12A, ATG13, ATG18B, ATG18C, ATG2, ATG6, ATG8C, ATH9, ATHB13, ATHM2, ATHM3, ATHXK4, ATI2, ATIM, AtIPCS1,
ATK2, ATK4, ATL2, ATL4H, ATL5, ATL8, ATM2, ATMAP65-6, ATMDAR2, ATMIN7, ATMPK13, ATMS1, ATO, ATP-PRT2, ATPD, ATPMEPCRB, ATPMEPCRC, ATPMEPCRD, ATPXG2, ATR, ATR2, ATRER1C1, ATRPAC42, ATRX, AtRZ-1c,
ATS3, AtSec20, ATSK12, ATSPO11-1, AtSPO22, ATSPS4F, ATSYTF, ATU2AF35A, ATU2AF65A, ATUBC2-1, ATX1, ATX2, ATXR6, AUD1, AUG3, AUG5, AUX1, AVA-P1, AVA-P2, AVA-P4, AVP1, AXL, AXR3, AZG1, AZI1,
B120, B160, B70, B73, BAG2, BAG3, BAG6, BAM1, BAM2, BAM3, BAM5, BAM7, BARS1, BAS1, BASS2, BBC1, BBD1, BBX10, BBX12, BBX14, BBX19, BBX28, BBX32, BCA4, BCAT3,
BCAT4, BCAT7, BCDH BETA1, BCE2, BEE1, BEH2, BEN1, BETA-OHASE 1, BETA-TIP, BFN1, BG1, BGAL10, BGAL12, BGAL14, BGAL4, BGAL5, BGAL8, BGAL9, BGL2, BGLU1, BGLU17, BGLU18, BGLU29, BGLU3, BGLU32,
BGLU4, BGLU41, BGLU8, bHLH071, BHLH101, bHLH11, bHLH121, BHLH32, BIG, BIL4, BIO1, BIO2, BIR6, BKI1, BLH2, BLH4, BLH7, BME3, BMY2, BNQ2, BOB1, BON2, BOP1, BOR1, BPC3,
BPC4, BPC5, BPC6, BPEp, BPS2, BR6OX2, BRC1, BRD4, BRG1, BRG2, BRG3, BRI1, BRIZ1, BRL1, BRL3, BRU6, BRXL4, BSK1, BSK7, BSK9, BSL2, BT1, BT2, BTF3, BTI2,
BTR1L, BTS, BUBR1, BUD2, BXL1, BXL3, bZIP, bZIP19, bZIP2, BZIP24, BZIP25, BZIP27, bZIP3, bZIP4, bZIP42, bZIP44, bZIP5, BZIP9, BZO1, BZO2H3, BZR1, c-NAD-MDH3, C4H, CA1, CA2

Transcription factor: MYB57 (AT3G01530)
